# GOBP_REGULATION_OF_NATURAL_KILLER_CELL_MEDIATED_IMMUNITY

Organism: Homo sapiens
Source: MSigDB 2026.2.Hs, GO biological process

regulation of natural killer cell mediated immunity

Members (55):
CD226, CALHM6, SERPINB4, PIK3C3, B2M, IL12B, GRB2, RAET1G, LAMP1, RASGRP4, IL21, SERPINB9, PIK3R6, CD160, LILRB1, KLRC4, RAET1E, LGALS9, CLNK, SLAMF6, LEP, NCR3, CRTAM, HLA-B, TGFB1,
KLRC3, CEACAM1, NCR1, CADM1, NECTIN2, KLRD1, INPP5D, HLA-A, PVR, RASGRP1, IL12A, NECTIN4, KLRC2, HAVCR2, TIGIT, HLA-C, HLA-E, KLRC1, KLRB1, CRK, MICA, KIR2DL4, AP1G1, CLEC12B, ARRB2,
SH2D1B, KLRC4-KLRK1, HLA-G, KLRK1, HLA-F

Exact source: GO:0002715
